Set: OC314
Species: Homo sapiens
Database: Harmonizome dataset DepMap CRISPR Gene Dependency
Description: Serous Ovarian Cancer cell line (Cancer Dependency Map)
Link: https://depmap.org/portal/cell_line/ACH-000962
Set type: cell line
Association: gene-cell line associations by sensitivity of cell line to gene knockdown
Measurement: relative cell proliferation

Genes (1228):
CFAP210, SPART, MOB1A, PRG2, RASA1, A4GNT, ZCCHC24, VAMP5, TPP1, AFP, G2E3, PNPLA3, FHL1, MAP3K9, IL23R, CD1B, IL36RN, ZAR1L, KLHL1, TMPRSS4, GJB7, INF2, C1orf146, ECRG4, EDAR,
CHN1, MMP9, KYNU, NCK2, MCUB, COL28A1, NPAS2, GKN1, GLDN, PYHIN1, NDST3, EYA1, HSPBAP1, TLL2, CLDND2, COXFA4L3, PPIC, TGM7, KPLCE, THTPA, B4GALT4, FYN, CD163L1, CCL8, UBQLN3,
ACYP2, MYO6, RNASE4, ABCA9, TAAR5, DGKA, FABP4, FMO4, KLRD1, ZCCHC18, MMRN1, GPR83, ESM1, BLK, RALY, PDE1C, PHLPP2, RXFP2, CHCHD6, VPS13A, MPZL3, TEX261, ANKRD27, HLA-DMB, MTUS2,
NPHP3, FRMPD2, SLC15A2, CHST10, CACNA1I, ARFGAP1, THAP9, TMF1, APOBEC3G, SERPINA12, SORCS1, SLC71A1, VSIG1, AMT, THEMIS, ABCC9, ADORA2A, LYG2, SLC25A35, BBS9, STKLD1, CDC34, SPATA31E1, GPRC5A, DHRS11,
C17orf78, FAM177A1, QTMAN, FCGR3A, FZD1, BCL2L15, VSIG8, KIF1C, POFUT1, SERPINF2, MAPK9, FICD, SLC35F1, DHRS9, EPB41L3, COL25A1, DDX43, PTPN14, GBP6, MCCC2, COL4A6, APLN, GPR160, IMPG2, CETN3,
PARM1, FAM170B, PCDHAC2, TMED1, PCBP3, SPRED2, TSPAN18, RDH14, MAP1A, MICU3, POGLUT1, KCNC3, ZNF326, SLIT2, ACTL9, NQO1, RPRM, ILDR1, PDCL2, ITGA7, CBLIF, ARMS2, GKN2, STARD13, REG1A,
MYPOP, GNPDA1, RNLS, BSPRY, HTR1D, ALPK2, SLC13A1, CCHCR1, RSRP1, RNF149, KRTAP24-1, CFAP161, PHF21B, DENND6A, LHX5, NIT2, FIGN, AKAP6, PPP2R5D, DZIP1L, BTRC, GLS2, TULP3, UPK1A, ZNF655,
TGM4, CHADL, PPP1R3A, ASIC2, TGFBI, CFAP44, SCGB3A2, CLDND1, LYPLA1, CCR9, PCDH9, ETV3L, MARK4, ANKRD13B, LRFN2, SLAMF6, PNRC1, CCL25, NACAD, GNRH1, PLEKHA3, EXOG, NKX6-1, NXPH2, FTMT,
TLE4, ITGB8, TSSK4, CASTOR2, GNRHR, KLK3, SAC3D1, HACD3, PPBP, SLC33A2, HIGD1C, ASB14, TOGARAM1, KCNA7, ST8SIA1, GPR88, SLC9A2, ADPRH, ABHD14B, OSTF1, PLD2, MAP7, GIPR, FAM20B, ADH6,
EML5, GPHN, A1BG, CTXN3, FKBP3, GDE1, TMPRSS11B, JPH1, BRDT, ZC2HC1A, NDRG1, AVL9, CD58, SV2B, PRKAB2, SLFN11, TSPO2, SLC25A21, TAFA2, TCEAL9, ZNF12, SIDT1, GPR34, GGCX, ZNF394,
CD40LG, BCL2L11, DPH5, AMPD2, ABLIM3, ESYT3, C1QL2, IL36B, NFASC, ZNF396, COL24A1, PRDM4, SCUBE3, ZKSCAN1, LRIT1, IL1R2, LHFPL5, SLC4A4, METTL5, RAB28, FBLN7, MACROH2A2, SRA1, PLCB2, CFAP299,
GPR180, NOD1, KLHL3, ARID1B, UNC5C, ALMS1, RPH3A, EOGT, OTC, MKNK1, RTN4RL1, FAM168B, EMX1, NAA60, SLC1A4, UTS2B, TRAF1, CCDC136, TBC1D12, CATSPERH, SPINK4, PLEKHG1, PAQR8, NTN4, CKMT2,
DAB2IP, ZNF548, KIF2A, VEGFA, PPIB, RBP4, ARAP3, USP44, MEGF11, ODAPH, NSG2, CTNNA2, MAPDA, C14orf119, STXBP5L, VTN, SPP1, ZP1, PRADC1, CFAP70, NMRAL1, DLL4, ARID5A, ADGRF1, FPR3,
FAM13A, SPATA32, CAPN13, HLA-DOA, ANP32B, WNT6, GLP1R, CFAP221, INO80C, SLC29A3, TMEM101, NPEPL1, RHOC, CALB2, HMG20B, NSMAF, ERICH6B, ZRANB3, POPDC3, ITIH6, ASTE1, WRN, CNTNAP5, SLC25A39, TRERF1,
SMIM29, FKBP14, MAP7D3, RGCC, TRIP6, TPH2, CHRNA5, CAPN3, TCTA, C5orf15, KCNB2, SCRN1, LRRC8B, TBC1D4, COL7A1, PAG1, RNF220, C1orf162, PROS1, FAM181A, UPK3A, ASIP, GABARAP, MUC7, SFTPB,
PRSS35, MAP2, DPY19L4, GAPT, TMEM150A, LMAN1L, CYB561D2, TSPAN14, PTPRR, NUDT6, TDRD7, CASP9, KANK3, ART3, CEP70, NOTO, ZP3, GNGT2, TRMT13, TAF9, GALNT17, MBLAC1, VANGL2, ABCG4, CCDC142,
EBF2, DDX19B, FBP2, AGBL2, EIF4EBP3, CBLB, ADH5, FAM186A, ANXA2R, SLC29A1, SIRT1, FKBP2, MATCAP2, AMMECR1L, MAP7D2, PSD4, PPP2R3A, ZNF227, KDM4E, SFI1, IGSF8, ADNP2, SEMA3G, ZHX1, RAD51AP1,
EPS15, TLCD5, TMEM131, HSPB3, C10orf71, FAM151B, GPR84, FRY, ANKRD9, ECHDC3, BCL7B, PROK1, PPIG, CTSG, SERINC2, FCN3, R3HDM1, SMAP1, EGF, CCDC66, ST6GALNAC5, AGBL3, LRCH4, FAM222B, KRTAP8-1,
SLC6A17, TMT1B, TMEM130, TXNDC9, ARF3, CLN8, ANK2, DNAJB14, B4GALNT1, TCN1, CARD10, ACMSD, TECPR1, MTMR10, PERP, PILRA, TPRA1, EEF1E1, CCDC63, AP3S1, PATL1, AFF3, PRR15, ZCWPW1, ZNF37A,
TMEM45A, STX8, CAVIN4, PTGER4, ANKRD6, FYB2, RASGRF1, TNNC2, TPSG1, HELQ, KIF5A, CORO1B, SESN3, TESK2, ERCC8, BST2, CASP14, CCDC88A, DBP, EFCAB12, ABI2, JCHAIN, INPP4A, LRBA, CSAD,
WDR47, SKIC3, CSKMT, DCK, CD5L, SULF1, TMEM37, PARP16, GCC2, UBXN6, HOXC5, CAPS, DNAH6, QNG1, NUDT9, CCDC191, TDG, IL1B, SLC7A7, NECAB3, SAFB, ZNF2, BRI3BP, CCNI, DENND2D,
FCRL1, CASP10, TMEM52B, ANKDD1A, FBXL15, SLX4IP, FLT3, ATP10D, G3BP2, PROSER1, FAM47A, MORN1, FREM3, CYBRD1, ZC3H6, NHSL3, SGMS2, SCARA5, FGFBP1, APOM, GPR108, LSP1, PABIR2, PSMC3IP, CYP39A1,
TRAPPC3L, SCAMP2, MS4A3, PKD2L2, H2BW2, ALKBH3, DKK2, STAMBPL1, ODAD3, TMPRSS11E, SLC44A5, CNTN5, DRD3, ERBB3, RHOT2, CLOCK, AIF1, ABCD2, SLC25A29, SLC10A4, FASTKD1, RPEL1, TLDC2, ANKRD53, PLBD1,
MAPKAPK5, RAB34, SULT1C4, DOCK3, PTGFRN, KCNJ3, ZNF264, IFT80, FCER1G, PLBD2, PRUNE2, TFCP2L1, DHH, INSIG2, GLCCI1, PCSK5, ZNF331, SFMBT2, NKIRAS2, MAN1B1, PPP1R37, ARMC10, FTHL17, ZNF783, C1orf56,
PCSK2, HOXC4, USP54, HERC3, ZC3H12B, FAM209B, SFXN5, UBR1, MAGIX, MAGEB4, AMPD1, LACC1, BHMT2, EDIL3, FN1, CAMK2N1, HIPK1, SLC2A3, POU6F1, SPRED1, MYADM, LOC105375355, SORBS1, TESK1, MAPT,
SLC9A5, FDXACB1, BAZ1B, CEP170, TMEM67, FXYD3, GANAB, PAQR6, CLCA4, SNX21, TTC28, NME6, EFCAB5, GPSM2, PANX3, GALNT15, TMEM229A, SEMA3A, SAXO5, DCX, NOX3, ACTG2, LILRA1, ZNF624, STXBP5,
GPD1, PLPPR3, DVL2, CNIH3, COL19A1, TMEM151A, YWHAG, TTC39A, ST3GAL1, ADA2, WNT3, TMEM128, IFT20, PDE8B, IVL, SAMD14, PTGDR, ABLIM1, VGLL2, LTB4R2, FAM135A, FBXW5, CNOT11, COQ10A, ATRNL1,
FAM184B, PRDM12, SERTM1, HTR4, TMEM91, GPR37L1, TMC6, SDR16C5, MSGN1, SLAMF9, MDH2, RANBP17, KIAA1191, PARD6B, JMJD8, KHDRBS3, CFAP69, BOC, ERICH3, PPP5C, KCTD16, CLEC12B, RASGRP2, TREM2, ETFB,
NDNF, MFRP, CDH20, CELSR1, LRIF1, MAMDC2, ALDH1B1, CSRNP2, DSG3, SENP7, RASSF7, DEFA4, SEMA4C, RNF125, PLXNA4, DOK6, TM9SF1, CFAP91, CCNB1IP1, TET1, C1orf216, CASKIN2, SLC44A2, GHR, KY,
UNC13B, SLAMF7, EXOC6, SEC23IP, TRIM54, YIPF2, ZNF646, NET1, RETN, GAS2L1, SLC16A2, GSK3B, RIT1, RNF181, ELMOD3, NFKB1, CDC25A, ACSS2, SLC35A4, MACROD1, ACHE, TMEM233, ZSCAN21, LMTK1, BAG5,
ANGPTL7, HRCT1, PLAU, GNA15, CCDC146, SPINK2, CCDC80, DNAH11, EIF4H, KALRN, DAG1, MTA1, CLSTN3, RASAL2, GATM, FNDC3A, SERPINA4, HAO2, ABCC10, C19orf73, CYP4Z1, ULK4, BTC, CNNM4, CXCR2,
STRN3, TCP10L, PARP4, NR1D2, ZNF225, RAD50, CENPU, CERS6, MAZ, SLCO2A1, CD200R1L, COL9A2, FPR1, VDR, TRAM1, TMEM120B, SPOPL, MDGA1, NT5C3B, IGFL4, FLOT2, BEND7, STPG1, SACK1E, SLC27A3,
APBB3, FCHSD1, JAM2, HOMEZ, UBAP2, XCR1, SRPX, PMEL, ASTN1, KRTAP19-4, KLHL5, NEURL2, TRIM23, MMP8, FAM161A, IFT140, CARD8, ZGLP1, C3, UBE2G2, HGSNAT, GPR12, BEX5, LARP1, KRTAP26-1,
ERP27, WNT1, PRKCSH, TSC22D4, LOXL3, RBM41, RNF103, ZNF408, IFRD1, C9orf153, NRN1L, PITPNC1, IGFLR1, DYNC2H1, OAS2, BTBD6, HDHD3, PHLDA3, RPGRIP1L, RNF26, CD2, ASAH1, CPPED1, SPATS1, EGR1,
SPMAP1, LEO1, TMEM236, LSM14B, ACTR1B, ICAM4, SYNE4, ZNF367, ZKSCAN5, SPNS2, BCL6B, TRMO, C22orf31, PKP4, TET2, SGCZ, USP42, PROC, MAPK8IP1, CACUL1, FBXL19, OSBPL2, MPP2, HAT1, RETSAT,
SIRPB1, COX7A1, TNFSF15, IZUMO1, GLIPR1L2, PSPC1, IL25, SH2D1B, JPH4, ZNF765, TCEAL8, ZNF721, RHEBL1, PDE4B, HBQ1, UGT2B28, ERI1, FBXO15, TNIP1, PCDHA13, DDR1, MDFI, TENT5A, GPLD1, MSANTD1,
ANXA1, LTK, CFAP92, SCAMP4, RD3L, FRMD5, THAP8, TNFRSF13C, APOL5, MSMP, RWDD1, TAB2, SLC25A36, LRRTM2, PCDH12, EPHB1, PLXDC2, TAGAP, ZNF362, CD300A, TNFRSF12A, KIAA1755, CXCL3, WASF3, HNRNPDL,
GNPDA2, TSGA13, IGIP, CLDN12, MS4A2, FCGR2A, SLC7A1, TMEM106A, ASB16, ALDOC, PDZD7, SRD5A1, CRYBB1, PCDHA1, CBX6, MAP2K7, OARD1, EBI3, MCHR2, CWH43, HS2ST1, PBDC1, CP, CFD, PLD6,
SHC4, IL4I1, FBXO24, LAMTOR1, ARHGEF26, DNAI3, FAM168A, HOXA10, ATN1, FAM25A, OPTC, CHTOP, C9orf152, TSSK3, TMPO, GOLGA7B, CCDC93, DPP4, PNP, RSPH6A, ZNF630, KATNBL1, TRIM4, CHRM4, ALG5,
COL12A1, THNSL2, MTO1, C2orf78, CLCN1, ARRDC2, TNK1, ZNF620, BBS4, RAB2B, GIT2, CRB3, KDR, ENOX2, KRTAP22-1, IFITM5, FXYD1, UGT2A1, APOBEC2, CPM, NIPAL1, CRACR2A, MAPKAPK2, PIDD1, SP4,
PHTF1, MMP26, IGFBP6, BEST2, CAST, ADCY9, PEX39, HIP1, MYG1, DSCAM, CACNA1D, EGFLAM, OGFRL1, TRPM3, SHISA5, LACTB2, ALPK1, HS3ST1, LRRC8E, CFAP36, SIT1, TSACC, SLC5A12, TMPRSS3, RPL39L,
IP6K3, SLC32A1, RWDD2A, VIPR1, CIAO2A, SPRED3, CPNE9, AP2A1, MYBPHL, TCTN2, MTIF2, SEC24D, DBI, BAALC, CDH3, DDX1, NDRG4, GJC3, PTGES3, PDLIM2, ZNF611, IRF9, RRH, CEP68, TMEM165,
MYO1A, RIMS4, CCPG1, CXXC4, CDCA3, GGNBP2, AJM1, TOP6BL, CPZ, LINGO4, PRDX6, GP2, ZNF304, NT5E, GUCY1A2, CIMAP3, IMMT, ST6GAL2, FMO3, ROBO1, TRIM45, CCDC9B, YOD1, SBSN, ZDHHC12,
HEY1, CATSPER4, DHX34, CTSH, PAX8, SPTAN1, ZC4H2, TAF15, ATF1, DCAF8, SLC68A1, LRCH2, SBNO2, UBR2, MAP2K6, COQ3, C21orf58, E2F4, CELF1, BCAR3, DDHD2, NEK8, CDA, BRCA1, RET,
OLIG1, TEP1, IFNL1, SPTBN5, KRT7, OVGP1, EPM2A, TJAP1, PRKD1, SYT3, PRKRIP1, ARSK, UBE4A, CENPO, C22orf23, C2, HCFC2, SORL1, COMT, YIF1A, ANXA4, ACAA2, CHCHD5, GSTM4, LURAP1L,
DIPK1B, PODXL, PCYOX1L, GPX8, CCNY, ABCC11, CGAS, CNTNAP4, RHOBTB2, SCOC, LTAP1, F2RL1, EPYC, IL20RB, CALU, STXBP6, ANKRD34C, CLIC4, APAF1, CDKN2B, CD96, RIT2, RASSF6, SEC31B, TH,
CCL21, ZFYVE16, PTPRA, PRR32, SETD7, TEAD4, CD163, SYNPR, RNASE7, SHOX2, MYO5A, ATP6V1G3, FUZ, DNAJB9, SRL, RTN4R, ZNF343, NLRP4, RBCK1, CLEC11A, KRTAP13-4, RNF17, TPRX1, CFHR2, NPFF,
STOML2, ATP9B, CBLN2, C2orf42, MDP1, ZNF90, CCT6B, LY6G6C, MTFP1, ZNF444, LDLR, MTMR11, FAM229B, MYRF, CFP, ARL9, NT5DC2, PAPOLG, SLC22A7, MLYCD, CD63, IER5L, FAM221B, TENM4, CD86,
LRRC10, PARD3, RNF123, MTAP, CDHR4, CLSTN2, INSYN1, ANK1, CCDC73, ADAT1, NEK3, CYP26A1, F13A1, DTX4, KRT23, SPAG9, TACR3, TPM3, SAA4, ZNF616, DIPK1A, SCNM1, RSAD1, SLC50A1, TMEM204,
RFX5, MYO1G, MAGEB1
